# paroxysmal

Organism: Homo sapiens
Source: Harmonizome dataset GeneRIF Biological Term Annotations
Set type: biological term
Association: gene-biological term associations from literature-supported statements describing functions of genes
Measurement: association by literature curation

Genes (60):
AGER, BST1, C3, CACNA1A, CD1D, CD55, CD59, CR1, CRP, CXCL8, ECI2, EPOR, GCH1, GDF15, GHRL, HLA-DQA1, HLA-DQB1, HLA-DRB1, HMGA2, IL6, JAK2, KCNA1, KCNJ5, KCNMA1, KIR3DL1,
MIR106B, MMP2, MMP9, MPL, NPPC, NRG1, NUCB2, PIGA, PIGT, PLA2G7, PLAU, PNKD, PRL, PRNP, PRRT2, RYR2, SCN4A, SCN4B, SCN5A, SCN9A, SLC16A2, SLC2A1, STAT5A, STAT5B, TBX5,
TERC, TIMP1, TNFRSF11A, TNFRSF11B, TNFSF11, TNNI1, TNNI2, TNNI3, VEGFA, WT1
